microRNA set: CCNG1
Species: Homo sapiens
Database: miEAA, miRTarBase mature

microRNAs (80):
- hsa-let-7a-5p
- hsa-let-7b-5p
- hsa-let-7c-5p
- hsa-let-7e-5p
- hsa-let-7f-5p
- hsa-miR-100-5p
- hsa-miR-10a-5p
- hsa-miR-10b-5p
- hsa-miR-122-5p
- hsa-miR-122b-5p
- hsa-miR-1236-5p
- hsa-miR-1262
- hsa-miR-1271-5p
- hsa-miR-1292-3p
- hsa-miR-134-5p
- hsa-miR-142-3p
- hsa-miR-17-3p
- hsa-miR-181a-5p
- hsa-miR-181b-5p
- hsa-miR-181c-5p
- hsa-miR-181d-5p
- hsa-miR-197-3p
- hsa-miR-21-5p
- hsa-miR-23b-3p
- hsa-miR-24-3p
- hsa-miR-27b-3p
- hsa-miR-3118
- hsa-miR-3164
- hsa-miR-339-5p
- hsa-miR-3682-5p
- hsa-miR-4252
- hsa-miR-4262
- hsa-miR-4421
- hsa-miR-4637
- hsa-miR-4659a-5p
- hsa-miR-4659b-5p
- hsa-miR-4661-3p
- hsa-miR-4701-3p
- hsa-miR-4725-5p
- hsa-miR-4769-3p
- hsa-miR-4777-5p
- hsa-miR-4793-3p
- hsa-miR-4802-5p
- hsa-miR-483-3p
- hsa-miR-5009-3p
- hsa-miR-508-5p
- hsa-miR-518d-5p
- hsa-miR-518e-5p
- hsa-miR-518f-5p
- hsa-miR-519a-5p
- hsa-miR-519b-5p
- hsa-miR-519c-5p
- hsa-miR-520c-5p
- hsa-miR-522-5p
- hsa-miR-523-5p
- hsa-miR-526a-5p
- hsa-miR-5586-3p
- hsa-miR-5699-3p
- hsa-miR-600
- hsa-miR-648
- hsa-miR-6508-5p
- hsa-miR-6512-3p
- hsa-miR-661
- hsa-miR-6720-5p
- hsa-miR-6736-5p
- hsa-miR-6742-3p
- hsa-miR-6776-5p
- hsa-miR-6817-5p
- hsa-miR-6820-3p
- hsa-miR-6849-3p
- hsa-miR-6894-5p
- hsa-miR-7154-3p
- hsa-miR-765
- hsa-miR-766-3p
- hsa-miR-766-5p
- hsa-miR-7703
- hsa-miR-7973
- hsa-miR-8067
- hsa-miR-9-5p
- hsa-miR-96-5p
